Organism: Sus scrofa
Source: Gene Ontology annotations
Aspect: biological process
Evidence codes: IBA biological aspect of ancestor

Genes annotated directly (3):
- EXOSC9 (exosome component 9): involved in, IBA
- EXOSC7 (exosome component 7): involved in, IBA
- EXOSC8 (exosome component 8): involved in, IBA

GO term: U1 snRNA 3'-end processing
Any process involved in forming the mature 3' end of a U1 snRNA molecule.
Identifier: GO:0034473
Synonyms: U1 snRNA 3' end processing
Parent terms: is a snRNA 3'-end processing
